Organism: Canis lupus familiaris
Source: Gene Ontology annotations
Aspect: molecular function
Evidence codes: IEA electronic annotation; ISS sequence or structural similarity

Genes annotated directly (2):
- ERBB2 (erb-b2 receptor tyrosine kinase 2): enables, ISS
- RRN3: enables, IEA

GO term: RNA polymerase I core binding
Binding to a RNA polymerase I core enzyme, a multisubunit eukaryotic nuclear RNA polymerase typically composed of seventeen subunits.
Identifier: GO:0001042
Parent terms: is a RNA polymerase core enzyme binding
